# Basal cells, Milk

Organism: Homo sapiens
Source: singleCellBase
Tissue: Milk

Markers, PMID 33216249 (1):
- KRT14 (keratin 14)

Papers: Single Cell RNA Sequencing of Human Milk-Derived Cells Reveals Sub-Populations of Mammary Epithelial Cells with Molecular Signatures of Progenitor and Mature States:a Novel, Non-invasive Framework for Investigating Human Lactation Physiology
